# autosomal recessive limb-girdle muscular dystrophy type 2X

Organism: Rattus norvegicus
Source: Rat Genome Database disease ontology annotations
Evidence codes: ISO sequence orthology

An autosomal recessive limb-girdle muscular dystrophy that has material basis in homozygous mutation in the BVES gene on chromosome 6q21.

Genes annotated directly (1):
- Popdc1 (popeye domain cAMP effector 1): ISO from OMIM; ISO from ClinVar PMID:25741868

Identifier: DOID:0110290
Synonyms: BVES-related condition; CARDIAC ARRHYTHMIA WITH INCREASED SERUM CREATINE KINASE; CARICK; LGMD2X; LGMDR25; limb-girdle muscular dystrophy, autosomal recessive 25
Parent terms: is a autosomal recessive limb-girdle muscular dystrophy; is a Cardiac Arrhythmias
